# positive regulation of protein import into nucleus

Organism: Homo sapiens
Source: miEAA, miRPathDB GO Biological process mature

microRNAs (16):
- hsa-miR-16-5p
- hsa-miR-221-3p
- hsa-miR-668-3p
- hsa-miR-130a-3p
- hsa-miR-200a-3p
- hsa-miR-155-5p
- hsa-miR-29b-3p
- hsa-miR-199a-5p
- hsa-miR-378a-3p
- hsa-miR-324-5p
- hsa-miR-126-3p
- hsa-miR-181a-5p
- hsa-miR-23a-3p
- hsa-miR-27a-3p
- hsa-miR-15b-5p
- hsa-miR-143-3p
